Gene list: HMY1
Species: Homo sapiens
Database: Harmonizome dataset DepMap CRISPR Gene Dependency
Description: Melanoma cell line (Cancer Dependency Map)
Link: https://depmap.org/portal/cell_line/ACH-001522
Set type: cell line
Association: gene-cell line associations by sensitivity of cell line to gene knockdown
Measurement: relative cell proliferation

Genes (418):
ZNF699, NUDT16, SLC7A11, PRPF40B, BABAM1, CCDC97, MRI1, KCNAB2, MATN3, DUSP10, PEA15, CALHM4, ATP9B, TSPAN15, TRIM3, TCF24, IFT70A, HOXD1, AP3D1, ADCK5, STK16, APOBEC3D, OR13C5, KCNS1, LYZ,
CSRNP1, ATP6V1E2, ANKS1A, KLHL35, TICAM1, C4orf33, MKLN1, ATG12, FAM117B, IGHMBP2, AHR, USP14, FAM107A, DTNB, OR6B3, ZBTB10, LRP11, TFAP2A, LUZP2, ADAP1, UBE2R2, EPG5, KIF5A, DUSP26, ZFYVE21,
KCNJ10, IL1RAP, AVIL, DUSP4, MAFF, FAHD2A, WWP1, CAPNS2, RPRML, PLEKHA7, FBXO17, SOWAHB, MITF, DCUN1D4, DDIT3, LIMA1, CRTC3, ARC, PLPPR2, LORICRIN, FAIM2, POR, STBD1, R3HDM2, TMX4,
NAP1L5, TPSAB1, AP3B1, PPM1H, OR4L1, CFAP410, TLX1, FAABTP, PLEKHN1, STRN, RNF130, SACK1F, ATRNL1, IRF4, NEDD9, ATF7IP, OR2Y1, BICD2, BRAF, EPN2, RNF207, RAD23A, NR4A3, KLC1, LCE3B,
TSPAN31, CBX6, L3MBTL2, NIPSNAP3A, IFI30, POU4F2, ARHGEF25, OTOF, PLAA, FOXD2, MGA, H4C6, CYP27B1, GRIA1, SERPINB6, NANOS1, ATXN2L, KRT32, LRRC46, TIGD6, LCE3D, NEK1, ARNT, CCDC74B, NALCN,
GAREM2, H2AC21, PRMT2, BIRC2, MCRIP2, IL17D, IFI35, SPANXN3, H3-5, PWWP3B, TPBGL, RASL10B, BEND3, OR51B4, DSE, SOX10, CST6, SLC35F6, KCNH3, SYNJ2, TIGD5, P2RX5, PURA, ILRUN, SLMAP,
MON2, LRRC66, PROCA1, OR2AG1, FCHO2, ISM1, BLOC1S5, LTB4R2, OS9, KLK8, PRSS50, TTC32, ANKEF1, KLK10, ANKRD13D, PTPRU, UNG, UBE2Q1, TAB3, CHST13, LIMK2, USHBP1, TLCD3B, OR1A2, NRIP3,
UBB, NRG1, ERICH5, TMEM14C, IP6K1, SECISBP2L, PPARGC1B, TROAP, TRIB3, PPP1R3C, RNF44, KLHL29, TRIM54, IFNL2, FYTTD1, PIM3, HES6, GLIPR1L2, SCAF8, PPM1G, ITPKB, SOCS3, PCDHB3, LRRC27, PSME3,
TTC33, CDK5, SLC17A5, FXYD1, LAMB1, TMEM127, ERMAP, ZZEF1, GPAT2, ADAMTSL2, JMJD8, CTRL, GUCY1B1, STARD3, SLC11A2, PAXIP1, RBMS1, KCNJ11, MLLT1, TMEM214, SYCP2L, MAPK1, RNF31, CPTP, ROBO2,
RCOR1, LOX, OR6B1, HOXB6, DYRK4, CHAMP1, BRPF1, TK1, KAT6A, CDO1, KCNMB4, PPP1R18, SHMT2, PPME1, TATDN2, TMEM140, HBQ1, CNTF, OR52N2, CCDC85B, MSH5, UCP3, CDS1, GNG12, FOXO3B,
TAF3, POFUT3, MEX3A, PID1, GPR174, PACS1, NAV2, SELENOS, ATG16L2, RAD23B, UBAP2L, MMD, LY6H, MINDY1, GUSB, XCL1, KRT33B, TBC1D10C, TCHP, CEP85L, AGAP2, ZMYM6, NPFFR1, HSD17B3, GPR3,
MAP3K7, WDR86, ASNS, WNT6, CCDC121, TNXB, TMEM132A, FAM161A, GCH1, OR1J2, SERTAD2, ZNF165, NAF1, TMEM205, TULP2, MED13L, SLTM, ZNF512, EME2, CCDC13, ATP1B3, PDPR, CLCNKA, SEL1L3, TTLL11,
RXFP4, LHFPL7, ZNF836, EMC2, PCBP4, AKR7A3, PHLDA3, PPP6R3, PDP1, ZEB2, KDSR, HBD, PGK2, ETV3L, LMBR1L, TPH2, ABCB6, TIMM8A, KEAP1, LMNA, EDA, LAMA4, SLC38A2, MARCHF9, OTUD5,
C10orf105, SLC9A4, SLC30A5, C15orf61, CAMK2N1, ZNF658, DPY19L2, PADI3, FOXL2NB, CDC42EP3, PRR30, TTC22, GH1, TCHH, DDN, TIGD7, TMEM170B, PPP4R3B, SHISA9, SLC6A7, HSPA14, KDELR3, ITPRIPL1, RIMS4, IQCN,
C9orf85, CFC1, MAPRE1, MLYCD, SIAH2, CMIP, LRRN2, LMAN1L, MAGEC1, BICD1, BOK, MATN1, CRYM, PPM1B, MBTD1, PRR11, KHSRP, RIIAD1, CNTNAP3, FHIP1B, MEP1B, CDKL4, IGFBP7, UGT1A4, KLHL36,
CTDSP2, TRAF2, LCE3A, RITA1, TAF4, HEATR6, TIPRL, C5orf34, CHCHD10, ALKBH8, RASGEF1C, FFAR4, PCBD2, TP53AIP1, PHF8, XK, UBQLN3, ZFYVE1, GPANK1, ERI3, PPP1R14C, GTPBP1, CCL19, C6, ABHD17C,
SULT1A2, KRTAP6-2, STEAP3, KLK2, UBQLN1, EMC6, TUBA1A, OR5AS1, POGZ, TENM4, TAP1, STAC3, GPC2, DOCK9, EMID1, CDPF1, CCL3L3, ELOA
